# Fiber type grouping

Organism: Homo sapiens
Source: Human Phenotype Ontology gene annotations

An abnormal distribution of muscle fiber types in muscle tissue. Human skeletal muscle contains at least two fiber types recognizable by histochemical techniques. In transverse sections of normal skeletal muscle, type 1 and type 2 fibers are distributed in a random fashion. Grouping of fibers of the same type can be seen in certain peripheral neuropathies, thought to be due to reinnervation of denervated muscle fibers by sprouting axons. With grouping, motor units enlarge. The fibers of a motor unit, which are normally scattered, come to lie adjacent to one another. Histochemical examination shows groups of muscle fibers of the same histochemical type.

Genes with this phenotype in their diseases (17):
- ANXA11 (annexin A11): inclusion body myopathy and brain white matter abnormalities (OMIM:619733)
- BAG3 (BAG cochaperone 3): autosomal dominant distal hereditary motor neuronopathy 15 (OMIM:621094, 2/3)
- COL6A1 (collagen type VI alpha 1 chain): Bethlem myopathy 1A (OMIM:158810, 1/1)
- DARS2 (aspartyl-tRNA synthetase 2, mitochondrial): Charcot-Marie-tooth disease axonal type 2LL (OMIM:621485, 1/1)
- EMILIN1 (elastin microfibril interfacer 1): neuronopathy, distal hereditary motor, autosomal dominant 10 (OMIM:620080, 1/1)
- GDAP1 (ganglioside induced differentiation associated protein 1): Charcot-Marie-Tooth disease recessive intermediate A (OMIM:608340, 1/2)
- HSPB8 (heat shock protein family B (small) member 8): myopathy, myofibrillar, 13, with rimmed vacuoles (OMIM:621078, 1/1)
- LRP12 (LDL receptor related protein 12): amyotrophic lateral sclerosis type 28 (OMIM:620452, 3/10)
- MYH14 (myosin heavy chain 14): peripheral neuropathy-myopathy-hoarseness-hearing loss syndrome (OMIM:614369, 2/2)
- POLG (DNA polymerase gamma, catalytic subunit): sensory ataxic neuropathy, dysarthria, and ophthalmoparesis (OMIM:607459, 1/3)
- REEP1 (receptor accessory protein 1): spinal muscular atrophy, distal, autosomal recessive, 6 (OMIM:620011, 1/1)
- SLC5A6 (solute carrier family 5 member 6): peripheral motor neuropathy, childhood-onset, biotin-responsive (OMIM:619903, 1/2)
- SPTLC1 (serine palmitoyltransferase long chain base subunit 1): amyotrophic lateral sclerosis 27, juvenile (OMIM:620285, 1/1)
- TPM2 (tropomyosin 2): congenital myopathy 23 (OMIM:609285, 1/6)
- TWNK (twinkle mtDNA helicase): sensory ataxic neuropathy, dysarthria, and ophthalmoparesis (OMIM:607459, 1/3); mitochondrial DNA depletion syndrome 7 (hepatocerebral type) (OMIM:271245, 1/2)
- WSB2 (WD repeat and SOCS box containing 2): Luo-Agrawal neurodevelopmental syndrome (OMIM:621552, 1/1)
- YME1L1 (YME1 like 1 ATPase): optic atrophy 11 (OMIM:617302, 1/1)

Genes in whose patients this phenotype was looked for and not seen (2):
- JPH1 (junctophilin 1): congenital myopathy 25 (OMIM:620964, 0/1)
- TUBA4A (tubulin alpha 4a): congenital myopathy 26 (OMIM:621225, 0/1)

Identifier: HP:0033685
Synonyms: Fibre type grouping
Parent terms: is a Abnormal muscle fiber-type distribution
